NONHSAG021363
Homo sapiens, miEAA, NPInter precursor

microRNAs (16):
hsa-mir-6807, hsa-mir-448, hsa-mir-181c, hsa-mir-411, hsa-mir-216b, hsa-mir-24-1, hsa-mir-99a, hsa-mir-206, hsa-mir-6766, hsa-mir-194-2, hsa-mir-6838, hsa-mir-181d, hsa-mir-107, hsa-mir-320a, hsa-mir-99b, hsa-mir-30c-1
